urocanate hydratase activity (GO:0016153)
Homo sapiens, miEAA, GO Annotations indirect mature

microRNAs (1):
hsa-let-7e-5p
